Gene set: negative regulation of response to stimulus
Species: Homo sapiens
Database: Harmonizome dataset GO Biological Process Annotations 2025
Description: Any process that stops, prevents, or reduces the frequency, rate or extent of a response to a stimulus. Response to stimulus is a change in state or activity of a cell or an organism (in terms of movement, secretion, enzyme production, gene expression, etc.) as a result of a stimulus. (Gene Ontology, GO_0048585)
Link: http://amigo.geneontology.org/amigo/term/GO:0048585
Set type: biological process
Association: gene-biological process associations from curated gene annotations
Measurement: association by literature curation

Genes (58):
ACVR1 ADRA2A ALOX5 AMBP APOA1 APPL2 AQP11 C6orf89 C9orf72 CASK CLEC12A CLU COL3A1 DDAH1 EPHA4 ERBB3 FCGR2B FOXP3 GGT7 HHIP HLA-G IGFBP3 INPP5D KEAP1 KIF26A
KLF4 KLF7 LPCAT3 LYN MACROH2A1 MAP2K5 MAPK7 MCTP1 MPIG6B NLRP12 NR1H2 NR1H3 PDCD1 PIM3 PTPN1 RBX1 RPS3 RTEL1 SH2B3 SIRT1 SLIT2 SMCR8 SOCS2 SOCS5 SPINK5
SRMS THY1 TLE5 UBASH3B USP25 VHL WDR41 WFS1
